# MP_MIDBRAIN_HYPOPLASIA

Organism: Mus musculus
Source: MSigDB 2026.2.Mm, Mammalian Phenotype Ontology

decrease in the number of normal cells in normal arrangement in the midbrain, typically resulting in decreased size

Members (5):
Ccnf Erf Hsd17b7 Otx2 Pign

Exact source: MP:0012090
